Disease: GNAT2-related retinopathy
Species: Homo sapiens
Database: GenCC gene-disease validity submissions
Identifier: MONDO:0800392

Genes (1):
- GNAT2 (G protein subunit alpha transducin 2): definitive (autosomal recessive, ClinGen) PMID:12077706 PMID:12205108
